Set: PRKCH
Organism: Homo sapiens
Source: Enrichr library KEA 2015
Set type: substrates of a kinase
Resource: http://amp.pharm.mssm.edu/Enrichr

Genes (12):
GSK3A PTPN11 PKD2 SYP ITGB2 PRKD1 GSTP1 GSK3B AICDA PRKD2 PKD1 PRKCH
